Bone Marrow Failure Syndrome 4
Rattus norvegicus, Rat Genome Database disease ontology annotations

Autosomal recessive disorder characterized by early-onset anemia, leukopenia, and decreased B cells, resulting in the necessity for red cell transfusion and sometimes causing an increased susceptibility to infection. (OMIM)

Identifier: DOID:9006327
Synonyms: BMFS4
Parent terms: is a Congenital Bone Marrow Failure Syndromes
Evidence codes: ISO sequence orthology

Genes annotated directly (1):
- Mysm1 (myb-like, SWIRM and MPN domains 1): ISO from OMIM; ISO from ClinVar PMID:16199547
